Experiment (factor, cell type, genome): ATF3 K562 HG19
Species: Homo sapiens
Database: ChEA3, ENCODE ChIP-seq library
Content: genes bound by the factor in one ENCODE ChIP-seq experiment

Putative targets (1298):
AARS1, AARS2, AASDH, ABCA17P, ABCA3, ABCA7, ABCB6, ABCE1, ABCF2, ABCF3, ABHD5, ABT1, ACAD9, ACADVL, ACD, ACOX3, ACTN4, ACTR1B, ADAM10, ADAM9, ADAR, ADAT1, ADAT2, ADNP2, ADPGK,
AFF1, AFF4, AFTPH, AHCYL1, AHI1, AHI1-DT, AK8, AKR7A2, AKT1S1, ALG1, ALG13, ALG5, ALKBH5, ALKBH8, ALS2, AMDHD2, ANAPC10, ANAPC2, ANGEL1, ANKRA2, ANKRD12, ANKRD13C, ANKRD13C-DT, ANKRD17, ANKRD18DP,
ANKRD26, ANKRD30BL, ANKS1A, ANXA2, AP1G1, AP2B1, AP5Z1, APBA3, APBB3, APEX1, APLF, APOBEC3B, APTX, AQP8, ARF4, ARF6, ARFGAP1, ARFGEF2, ARFIP2, ARHGAP12, ARID3A, ARID4A, ARIH1, ARL16, ARL2,
ARL2-SNX15, ARMCX6, ARPC1A, ARRDC3, ASL, ATAD3A, ATAD3B, ATG10, ATG3, ATG4B, ATG5, ATG7, ATP5F1D, ATP5PO, ATP6V0B, ATP6V0D1, ATP6V0E1, ATP6V1C1, ATP6V1G1, ATP6V1H, ATP9B, ATRIP, ATXN1L, ATXN3, AURKA,
AURKAIP1, B3GALT6, BACH2, BAP1, BAX, BAZ1B, BCL2L13, BCL2L2, BCL2L2-PABPN1, BCL6, BCRP2, BDP1, BET1, BET1L, BEX4, BIRC2, BIRC6, BLOC1S1, BLOC1S5, BLOC1S5-TXNDC5, BLTP3A, BOD1, BRCA1, BRCA2, BRMS1,
BSDC1, BTF3L4, BUD23, BYSL, C1D, CACYBP, CAMLG, CAND2, CAPNS1, CARS1, CASP9, CATSPERD, CATSPERG, CBX5, CBX6, CBX8, CC2D1B, CCDC124, CCDC127, CCDC18, CCDC47, CCDC59, CCDC6, CCDC86, CCDC9,
CCND2, CCNK, CCNQ, CCNT1, CCT4, CCT6B, CD164, CD2BP2, CD63, CDC37L1, CDC42, CDC42EP4, CDC42SE1, CDC45, CDCA5, CDCA8, CDK10, CDK11A, CDK11B, CDK2AP2, CDK4, CDK7, CENPK, CENPP, CENPQ,
CENPW, CEP104, CEP162, CEPT1, CHAF1A, CHCHD4, CHCHD5, CHD9, CHEK2, CHMP1B, CHMP2A, CHMP3, CHMP4B, CIAO3, CIDECP1, CISD1, CIZ1, CLCN6, CLCN7, CLDN12, CLEC16A, CLK1, CLN3, CLN8, CLPB,
CLPTM1L, CLSTN3, CLTB, CLTC, CLU, CMTR1, CNDP2, CNOT1, CNOT7, CNPPD1, COG5, COMMD4, COMMD8, COMMD9, COPS8, COQ5, COQ7, COX18, COX4I1, CPLANE2, CPSF1, CRBN, CRTC1, CRYBB2P1, CSNK1A1,
CSNK1G2, CSRNP1, CSTF1, CTC1, CTCF, CTDP1, CTNS, CTSA, CTSD, CTU1, CTU2, CUTA, CWC25, CWF19L1, CYB5D2, CYP4F24P, DAGLB, DANCR, DAP, DCAF1, DCAF10, DCK, DCTN2, DCTN4, DDI2,
DDIT4, DDX10, DDX28, DDX5, DDX51, DEXI, DFFB, DGCR6, DHDDS, DHRS1, DHRS13, DHX35, DHX36, DHX40, DHX9, DIAPH1, DLD, DNAAF1, DNAAF19, DNAAF5, DNAJB12, DNAJC1, DNAJC16, DNAJC19, DNAJC27,
DNAJC27-AS1, DNAJC30, DNAJC8, DNM1, DNMBP, DNTTIP1, DOLK, DPH3, DPH7, DPP7, DRAM2, DRC8, DSTYK, DUS2, DUS4L, DUSP1, DUSP23, DUSP3, DVL2, DXO, DYNC1I2, DYNC2I1, DYNC2I2, DYNC2LI1, DYNLT2,
DYRK1A, DYRK1B, DZANK1, E4F1, EARS2, ECD, ECM1, EDF1, EEF2, EFTUD2, EHD1, EID1, EID2B, EIF1, EIF1AX, EIF1B, EIF1B-AS1, EIF2B1, EIF2B4, EIF2D, EIF2S2, EIF3B, EIF3E, EIF3J, EIF3K,
EIF4B, EIF4E, EIF4G1, EIF5A2, EIPR1, ELAVL3, ELF4, ELL2, ELP1, ELP3, EMC3, EMC4, EMC8, EMG1, ENDOG, ENOPH1, ENTPD4, ENTPD5, ENTPD6, EP400, EPCAM, EPG5, EPRS1, ERBB3, ERCC5,
ERLIN2, ERP29, ESCO1, ESS2, ETFDH, EXD2, EXO1, EXOC8, EXOG, EXOSC7, EXOSC9, F3, FABP5P3, FADD, FADS1, FAF1, FAHD1, FAM120B, FAM149B1, FAM168B, FAM3C, FAM89B, FANCD2, FANK1, FASTKD4,
FBXL9P, FBXO31, FBXO34, FBXO38, FBXO42, FBXO45, FBXW7, FBXW9, FCRLA, FDX2, FDXACB1, FDXR, FKTN, FLYWCH1, FNIP1, FOSL1, FOSL2, FOXJ1, FOXRED1, FUBP1, FUBP3, G6PC3, GAA, GABARAPL1, GAK,
GALNS, GALNT11, GAN, GAS5, GATB, GATC, GATD1, GCC1, GCLM, GET4, GFPT1, GGCX, GHITM, GLA, GLB1, GLOD4, GLYR1, GNAO1, GNG5, GNPDA1, GNPTG, GNS, GOLGA1, GOLPH3, GON4L,
GOPC, GP1BB, GPALPP1, GPAM, GPHRB, GPKOW, GPR3, GPRASP3, GPSM1, GSTA4, GTF2B, GTF2E1, GTF2H1, GTF2H3, GTF3A, GTF3C1, GTPBP10, GTPBP4, GUK1, GUSB, H4C5, HACL2, HAGH, HAUS2, HAUS5,
HAX1, HCFC1R1, HDAC5, HDAC6, HDLBP, HECA, HELQ, HEMK2, HEXA, HGS, HGSNAT, HILPDA, HINFP, HINT1, HINT3, HIPK1, HIRIP3, HLF, HM13, HMGN2, HMGXB3, HNRNPA3, HNRNPD, HNRNPH1, HNRNPH2,
HNRNPUL1, HOXB7, HOXB9, HOXC10, HOXC13, HPD, HPS4, HPS5, HSD11B1L, HSDL1, HSF2BP, HSP90AB1, HSPBAP1, HSPD1, HSPE1, HSPE1-MOB4, IARS1, ICE2, IFT20, IGF2R, IKBKG, ILF3, IMPDH2, INKA2, INO80E,
INPP5B, INTS9, INTU, IPO11, IPPK, IQCC, IRAG1-AS1, IRF2BPL, ISCU, ISG20, ISG20L2, ITFG1, ITGA5, ITGB1, JMJD4, JMY, JUN, JUND, KAT5, KAT8, KBTBD6, KBTBD7, KCNH1, KCNH4, KCTD5,
KDM4C, KHK, KIAA1143, KIF15, KIFC2, KLC1, KLC4, KLF6, KLHDC4, KLHL12, KLHL7, KMT2A, KPTN, KRT8, KYAT1, LACTB2, LAMP1, LAMTOR1, LAMTOR5, LANCL2, LARS1, LBX2, LCLAT1, LCMT1, LDHA,
LIAS, LIG3, LINC00200, LMBR1, LMBRD1, LMNA, LNPK, LONP1, LPXN, LRIG2, LRRC14, LRRC37A3, LRRC40, LRRC57, LRRC59, LRRC61, LRRC8A, LRRC8D, LRRC8E, LRRCC1, LSM7, LTV1, LUC7L, LUC7L2, LYSMD1,
LYSMD3, LZTFL1, MAGOH, MAGOHB, MALAT1, MAN1B1, MAP1LC3B, MAP2K1, MAP2K7, MAP3K7, MAP4K1, MAPK6, MAPK8IP3, MAPKAPK5, MAPRE2, MARCHF8, MAST2, MATCAP2, MAX, MCOLN1, MCRIP1, MDN1, MDP1, MECR, MED15,
MED23, MED6, MED9, METTL1, METTL22, METTL25B, METTL4, METTL5, MFN2, MFSD1, MIB2, MIEN1, MIF4GD, MILIP, MIMS1, MIR1208, MIR1236, MIR1282, MIR132, MIR1539, MIR22HG, MIR3175, MIR3610, MIR3917, MIR4252,
MIR4273, MIR4453, MIR4453HG, MIR4651, MIR4727, MIR484, MIR663A, MIR663B, MKS1, MLLT11, MLX, MMP19, MMUT, MOB2, MOK, MORF4L1, MPND, MPV17, MRM1, MRM3, MRPL2, MRPL39, MRPL4, MRPL45, MRPL55,
MRPS15, MRPS16, MRPS17, MRPS18C, MRPS7, MRRF, MSL3B, MTCH1, MTCH2, MTDH, MTF1, MTFR2, MTG2, MTHFR, MTHFSD, MUL1, MYL6B, MYO18A, N4BP1, NAA16, NAA40, NAA50, NAF1, NAGPA, NAMPT,
NAPA, NAT10, NAT14, NBR1, NBR2, NCAPG2, NCAPH2, NCBP2, NDC80, NDE1, NDUFA10, NDUFB10, NDUFS7, NDUFV1, NEAT1, NECAP1, NEK2, NEU1, NEURL2, NEURL4, NF1, NF2, NFX1, NIBAN1, NIPA2,
NISCH, NLRX1, NOC4L, NOL10, NOL7, NOL8, NOLC1, NPHP1, NPRL3, NPTN, NR1D1, NR1D2, NRAS, NRDC, NSMCE2, NTHL1, NUBPL, NUFIP1, NUP133, NUP153, NUP155, NUP188, NUP214, NUP42, NUP54,
NUTF2, OAZ1, OCIAD1, OGDH, ORAI2, ORMDL3, OSBPL7, OSGEP, OSGIN1, OXNAD1, P4HB, P4HTM, PABIR1, PABIR3, PACRGL, PAFAH2, PAIP2, PAK1IP1, PARD6A, PARN, PARP2, PARP6, PCID2, PCIF1, PCMT1,
PCYT2, PDAP1, PDCD6IP, PDCD7, PDE4A, PEF1, PERP, PET117, PEX10, PEX3, PFAS, PGBD4, PGP, PHB2, PHF20, PHF20L1, PHF7, PHKB, PHOSPHO2, PI4KA, PIGG, PIGU, PIN1, PINX1, PIP4P1,
PITHD1, PKN1, PKN2, PLA2G6, PLD3, PLEKHA8, PLEKHJ1, PLK4, POLA1, POLH, POLR2M, POLR3A, POLR3E, POLR3F, POLRMT, POP4, POR, POT1, PPA1, PPAN, PPAN-P2RY11, PPIG, PPIL4, PPP1CB, PPP2CA,
PPP2R3B, PPP4R3A, PPWD1, PRAME, PRC1, PRCC, PRDM4, PRDX6, PREB, PRECSIT, PRKAG1, PRKAR2B, PRKN, PRKRIP1, PRMT2, PRMT3, PROKR1, PRPF31, PRR13, PSAP, PSMA3-AS1, PSMB2, PSMB6, PSMB7, PSMD9,
PSME3, PTGES3, PTK2, PTP4A2, PTPDC1, PTPN11, PTPRS, PTPRU, PTRH1, PUM3, PURB, PWP1, PXT1, QTRT1, RAB1A, RAB21, RAB30, RAB35, RAB3IL1, RAB5A, RAB7A, RAB8B, RABL3, RAD18, RAD21,
RAD21L1, RAD23A, RAD50, RAD51C, RAD52, RAD9A, RALGAPA1, RAN, RANBP1, RANBP2, RANBP6, RBBP8, RBL1, RBM15B, RBM17, RBM18, RBM25, RBM42, RCBTB1, RCCD1, RCE1, RECQL4, RECQL5, RELA, RETREG2,
REV3L, REXO2, RFC1, RFC2, RFESD, RFT1, RFX1, RFX3, RHBDF1, RHEBL1, RIC1, RIC8A, RLF, RMDN3, RMND1, RNASEK, RNF126, RNF139, RNF141, RNF149, RNF166, RNF32, RNF34, RNF44, RNFT2,
RNH1, RNMT, RNPS1, RPA1, RPAP3, RPIA, RPL18, RPL23, RPL24, RPL31, RPL36, RPL8, RPL9, RPLP2, RPP14, RPRD1B, RPS13, RPS26, RPS29, RPS6KB2, RPS8, RPUSD4, RRAGB, RRAGC, RREB1,
RRM1, RRP1, RRP1B, RSBN1, RSL24D1, RSPH14, RTL6, RTN4R, RWDD3, S100PBP, SACK1G, SACM1L, SAGE1, SAP30BP, SARS1, SART3, SAYSD1, SCAF11, SCARNA2, SCFD2, SCLT1, SCNM1, SDF4, SDHA, SDHAP1,
SEC14L1, SECISBP2, SENP5, SEPTIN2, SEPTIN7P2, SEPTIN7P9, SERBP1, SETD3, SF3A2, SF3A3, SF3B5, SGO1, SGTA, SH3GL1, SHPK, SIGLEC17P, SIK3, SIRAL1, SIRT1, SKA1, SKIC8, SLC22A20P, SLC25A16, SLC25A51, SLC30A5,
SLC35A4, SLC35A5, SLC35B1, SLC35B2, SLC35E1, SLC35E3, SLC35F5, SLC36A1, SLC37A3, SLC38A2, SLC38A6, SLC38A7, SLC39A14, SLC3A2, SLC49A4, SLC4A2, SLC60A2, SLC66A1, SLC9B1, SLTM, SMAD6, SMARCAD1, SMCR8, SMG5, SMIM11,
SMU1, SMYD4, SNAP29, SNAPC5, SNF8, SNHG1, SNHG12, SNHG15, SNHG20, SNHG7, SNHG9, SNORA17A, SNORA21, SNORA52, SNORD105, SNORD46, SNORD55, SNRPC, SNX13, SNX14, SNX17, SOCS2, SPAG9, SPATA24, SPATA2L,
SPECC1L, SPHK2, SPI1, SPNS1, SPOCD1, SPPL2B, SPPL3, SPRYD4, SPTLC1, SRFBP1, SRPRA, SRRD, SRRM1, SRRT, SRSF10, SRSF11, SSBP1, SSNA1, SSU72, ST13, ST7, STK11IP, STMN1, STX12, SUMF1,
SUMF2, SUMO1P1, SUMO3, SUPT16H, SUPT4H1, SUPV3L1, SYAP1, SYMPK, SYN1, SYNGAP1, SYNRG, TAF10, TAF11, TAF1D, TBC1D15, TBC1D17, TBC1D20, TBC1D5, TBCC, TBK1, TBL1X, TBL3, TBP, TCEA1, TDP1,
TDRD7, TEAD1, TFE3, TFPT, THAP4, THAP8, THOP1, THRAP3, THUMPD3, TIMM10B, TIMM13, TIMM44, TIPRL, TM9SF1, TM9SF3, TM9SF4, TMED5, TMEM116, TMEM120B, TMEM128, TMEM147, TMEM14B, TMEM170A, TMEM175, TMEM179B,
TMEM187, TMEM198, TMEM208, TMEM216, TMEM222, TMEM237, TMEM41B, TMEM43, TMEM79, TMEM9B, TMSB4X, TNFAIP1, TNFRSF21, TOLLIP, TOMM20, TOMM6, TOMM7, TOP3A, TOP3B, TOR1AIP2, TOR2A, TPD52L2, TPH2, TPP1, TPR,
TPT1, TRA2B, TRAF4, TRAM1, TRAPPC2B, TRAPPC2L, TRAPPC3, TRIAP1, TRIB1, TRIP6, TRMT1, TRMT11, TRMT2A, TRMT44, TRMT5, TRMT61B, TRNT1, TRPM7, TRPV3, TRUB1, TSC2, TSEN2, TSFM, TSN, TSPYL4,
TSR2, TTC1, TTC33, TTC9B, TTI2, TUBA1C, TUBB2A, TUBB3, TUBGCP6, TWF1, TXNL1, U2AF1, U2AF1L4, UBAC1, UBALD1, UBAP2, UBAP2L, UBC, UBE2B, UBE2H, UBE2I, UBE2J1, UBE2Q1, UBE4A, UBN1,
UBR4, UBXN1, UBXN4, UCHL5, UCKL1, UFSP2, ULK4, UMPS, UNK, USP14, USP20, USP22, USP36, USP48, USP49, USP6NL, USPL1, UTP15, UTP25, UVRAG, UVSSA, VCPKMT, VGF, VPS11, VPS26C,
VPS33A, VPS37A, VPS37B, VPS50, VTRNA1-2, VTRNA2-1, WASHC2A, WASHC2C, WASHC2EP, WASHC5, WDR4, WDR43, WDR53, WDR62, WDR74, WDR81, WEE1, WFDC3, WWP2, XAB2, XKR9, XPNPEP3, XPO5, XPOT, XRCC2,
XRCC5, XRN1, XRN2, YBX1, YEATS4, YJU2B, YTHDC2, YTHDF2, ZBTB21, ZBTB40, ZC3H10, ZC3H18, ZC3H3, ZC3H4, ZC3HAV1, ZCCHC4, ZCCHC8, ZDHHC3, ZDHHC4, ZEB1, ZEB1-AS1, ZFAND2A, ZFAND2B, ZFPL1, ZFTRAF1,
ZFYVE28, ZNF121, ZNF133, ZNF143, ZNF181, ZNF184, ZNF2, ZNF227, ZNF233, ZNF235, ZNF263, ZNF268, ZNF292, ZNF337, ZNF341, ZNF367, ZNF398, ZNF414, ZNF425, ZNF436, ZNF460, ZNF497, ZNF507, ZNF511, ZNF512,
ZNF547, ZNF561, ZNF562, ZNF576, ZNF593, ZNF598, ZNF614, ZNF669, ZNF674, ZNF678, ZNF692, ZNF706, ZNF721, ZNF747, ZNF76, ZNF77, ZNF830, ZNF839, ZNF84, ZNF93, ZNHIT2, ZNRD2, ZZEF1
